GO Biological Process Annotations 2015
Organism: Homo sapiens
Source: Harmonizome

E2F1, E2F2, SIX3, TGFBR2 (lens fiber cell apoptotic process; Any apoptotic process in a lens fiber cell. Lens fiber cells are elongated, tightly packed cells that make up the bulk of the mature lens in a camera-type eye. (Gene Ontology, GO_1990086))
SNCA (negative regulation of norepinephrine uptake; Any process that stops, prevents, or reduces the frequency, rate or extent of the directed movement of norepinephrine into a cell. (Gene Ontology, GO_0051622))
FOXJ1, TGFBR2 (regulation of b cell tolerance induction; Any process that modulates the frequency, rate, or extent of B cell tolerance induction. (Gene Ontology, GO_0002661))
LHX1, PGAP1, WNT2B, WNT7B (forebrain regionalization; The regionalization process resulting in the creation of areas within the forebrain that will direct the behavior of cell migration in differentiation as the forebrain develops. (Gene Ontology, GO_0021871))
IFRD1, MYOD1 (myoblast fate determination; The cell fate determination process in which a cell becomes capable of differentiating autonomously into a myoblast regardless of its environment; upon determination, the cell fate cannot be reversed. A myoblast is a mononucleate cell type that, by fusion with other myoblasts, gives rise to the myotubes that eventually develop into skeletal muscle fibers. (Gene Ontology, GO_0007518))
ABRAXAS2 (cellular response to freezing; Any process that results in a change in state or activity of a cell (in terms of movement, secretion, enzyme production, gene expression, etc.) as a result of a freezing stimulus, temperatures below 0 degrees Celsius. (Gene Ontology, GO_0071497))
APOA2, APOC3, LAMTOR1 (regulation of cholesterol import; Any process that modulates the rate, frequency or extent of cholesterol import. Cholesterol import is the directed movement of cholesterol into a cell or organelle. (Gene Ontology, GO_0060620))
IL27RA, IL6ST (interleukin-27-mediated signaling pathway; A series of molecular signals initiated by the binding of interleukin-27 to a receptor on the surface of a cell, and ending with regulation of a downstream cellular process, e.g. transcription. (Gene Ontology, GO_0070106))
PTGS2, SLC6A4, SNCA (negative regulation of synaptic transmission, dopaminergic; Any process that stops, prevents, or reduces the frequency, rate or extent of dopaminergic synaptic transmission, the process of communication from a neuron to another neuron across a synapse using the neurotransmitter dopamine. (Gene Ontology, GO_0032227))
HLCS (protein biotinylation; The addition of biotin (vitamin B7 / vitamin H) to a protein amino acid. (Gene Ontology, GO_0009305))
ANKH, ENPP1, ENPP3 (inorganic diphosphate transport; The directed movement of inorganic diphosphate into, out of or within a cell, or between cells, by means of some agent such as a transporter or pore. (Gene Ontology, GO_0030505))
PGAM1 (regulation of pentose-phosphate shunt; Any process that modulates the frequency, rate or extent of the pentose-phosphate shunt, the process in which glucose is oxidized, coupled to NADPH synthesis. (Gene Ontology, GO_0043456))
CD36, TIRAP, TLR1, TLR2, TLR6 (cellular response to bacterial lipoprotein; Any process that results in a change in state or activity of a cell (in terms of movement, secretion, enzyme production, gene expression, etc.) as a result of a bacterial lipoprotein stimulus. (Gene Ontology, GO_0071220))
SERPINE2, TGM4 (mating plug formation; The deposition of a plug of sperm or other gelatinous material into the opening of the vulva by a male at the termination of copulation. Probably acts to prevent subsequent matings by other males. (Gene Ontology, GO_0042628))
FZD7 (regulation of ectodermal cell fate specification; Any process that mediates the specification of a cell into an ectoderm cell. (Gene Ontology, GO_0042665))
TARS1, TARS2, TARS3 (threonyl-trna aminoacylation; The process of coupling threonine to threonyl-tRNA, catalyzed by threonyl-tRNA synthetase. In tRNA aminoacylation, the amino acid is first activated by linkage to AMP and then transferred to either the 2'- or the 3'-hydroxyl group of the 3'-adenosine residue of the tRNA. (Gene Ontology, GO_0006435))
HSD17B11, HSD17B6 (androgen catabolic process; The chemical reactions and pathways resulting in the breakdown of androgens, C19 steroid hormones that can stimulate the development of male sexual characteristics. (Gene Ontology, GO_0006710))
GBX2, PSMG1, RORA, SHH (cerebellar granule cell precursor proliferation; The multiplication or reproduction of neuroblasts that will give rise to granule cells. A granule cell is a glutamatergic interneuron found in the cerebellar cortex. (Gene Ontology, GO_0021930))
LGALS1 (regulation of erythrocyte aggregation; Any process that modulates the frequency, rate, or extent of erythrocyte aggregation. (Gene Ontology, GO_0034118))
ARRDC3 (negative regulation of heat generation; Any process that stops, prevents, or reduces the rate or extent of heat generation. (Gene Ontology, GO_0031651))
SLC7A2 (l-lysine import into cell; The directed movement of L-lysine into a cell. (Gene Ontology, GO_1903410))
ACSS1, ACSS2, MLYCD, PDHA1, PDHB (acetyl-coa biosynthetic process; The chemical reactions and pathways resulting in the formation of acetyl-CoA, a derivative of coenzyme A in which the sulfhydryl group is acetylated. (Gene Ontology, GO_0006085))
FMO1, FMO2, KCNAB2 (nadph oxidation; A metabolic process that results in the oxidation of reduced nicotinamide adenine dinucleotide, NADPH, to the oxidized form, NADP. (Gene Ontology, GO_0070995))
CLEC4F (nk t cell activation; The change in morphology and behavior of a mature or immature natural killer T cell resulting from exposure to a mitogen, cytokine, chemokine, cellular ligand, or an antigen for which it is specific. (Gene Ontology, GO_0051132))
BAK1, BAX, BCL10, BCL2L11, TNFRSF21, TRAF3IP2 (b cell apoptotic process; Any apoptotic process in a B cell, a lymphocyte of B lineage with the phenotype CD19-positive and capable of B cell mediated immunity. (Gene Ontology, GO_0001783))
BMP4, CTNNBIP1, NFIB, PHF14, WNT11, WNT5A (negative regulation of mesenchymal cell proliferation; Any process that decreases the frequency, rate or extent of mesenchymal cell proliferation. A mesenchymal cell is a cell that normally gives rise to other cells that are organized as three-dimensional masses, rather than sheets. (Gene Ontology, GO_0072201))
DKK1, MESP1 (positive regulation of heart induction; Any process that activates or increases the frequency, rate or extent of heart induction. (Gene Ontology, GO_1901321))
SIRT5 (peptidyl-lysine desuccinylation; The removal of a succinyl group (CO-CH2-CH2-CO) from a succinylated lysine residue in a peptide or protein. (Gene Ontology, GO_0036049))
VAPA, VAPB (copii-coated vesicle budding; The evagination of an endoplasmic reticulum membrane, resulting in formation of a COPII-coated vesicle. (Gene Ontology, GO_0090114))
FOXF1 (embryonic ectodermal digestive tract morphogenesis; The process, occurring during the embryonic phase, by which the anatomical structures of the ectodermal digestive tract are generated and organized. (Gene Ontology, GO_0048613))
